# LINC02514

Organism: Homo sapiens
Source: Enrichr library lncHUB lncRNA Co-Expression
Set type: genes whose expression correlates most with the named gene across public RNA-seq samples
Resource: https://amp.pharm.mssm.edu/lnchub/

Genes (100):
- ABHD18 (abhydrolase domain containing 18)
- ADM5 (adrenomedullin 5 (putative))
- ANKRD28 (ankyrin repeat domain 28)
- ANKRD63 (ankyrin repeat domain 63)
- ARID1B (AT-rich interaction domain 1B)
- ARMC5 (armadillo repeat containing 5)
- ARMH1 (armadillo like helical domain containing 1)
- ATAD2B (ATPase family AAA domain containing 2B)
- ATXN3 (ataxin 3)
- BCL11A (BCL11 transcription factor A)
- BTBD18 (BTB domain containing 18)
- C11orf21 (chromosome 11 open reading frame 21)
- C16orf54 (chromosome 16 open reading frame 54)
- C1orf146 (chromosome 1 open reading frame 146)
- C4orf46 (chromosome 4 open reading frame 46)
- CCDC200 (coiled-coil domain containing 200)
- CCDC62 (coiled-coil domain containing 62)
- CEBPA (CCAAT enhancer binding protein alpha)
- CENPC (centromere protein C)
- CLHC1 (clathrin heavy chain linker domain containing 1)
- DPY19L2 (dpy-19 like 2)
- EBLN2 (endogenous Bornavirus like nucleoprotein 2)
- ELF2 (E74 like ETS transcription factor 2)
- FAM117A (family with sequence similarity 117 member A)
- FOXC1 (forkhead box C1)
- FOXF2 (forkhead box F2)
- FUT7 (fucosyltransferase 7)
- GAPT (GRB2 binding adaptor protein, transmembrane)
- GPR27 (G protein-coupled receptor 27)
- GPR52 (G protein-coupled receptor 52)
- HACD4 (3-hydroxyacyl-CoA dehydratase 4)
- HOXA9 (homeobox A9)
- INO80D (INO80 complex subunit D)
- IRF2BP2 (interferon regulatory factor 2 binding protein 2)
- LYL1 (LYL1 basic helix-loop-helix family member)
- MAX (MYC associated transcriptional regulator X)
- MDM4 (MDM4 regulator of p53)
- MEF2D (myocyte enhancer factor 2D)
- MEMO1 (mediator of cell motility 1)
- METTL21A (methyltransferase 21A, HSPA lysine)
- MEX3B (mex-3 RNA binding family member B)
- MTRNR2L13 (MT-RNR2 like 13 (pseudogene))
- MTRNR2L5 (MT-RNR2 like 5 (pseudogene))
- MTRNR2L7 (MT-RNR2 like 7 (pseudogene))
- N4BP2L1 (NEDD4 binding protein 2 like 1)
- N4BP2L2 (NEDD4 binding protein 2 like 2)
- NFE2 (nuclear factor, erythroid 2)
- NFKBID (NFKB inhibitor delta)
- OCLM
- OR13C9 (olfactory receptor family 13 subfamily C member 9)
- OR2AK2 (olfactory receptor family 2 subfamily AK member 2)
- OR2L5 (olfactory receptor family 2 subfamily L member 5)
- OR2L8 (olfactory receptor family 2 subfamily L member 8)
- OR7D2 (olfactory receptor family 7 subfamily D member 2)
- PAN3 (poly(A) specific ribonuclease subunit PAN3)
- PCF11 (PCF11 cleavage and polyadenylation factor subunit)
- PLEKHA3 (pleckstrin homology domain containing A3)
- PLPPR3 (phospholipid phosphatase related 3)
- POU5F2 (POU domain class 5, transcription factor 2)
- PRAM1 (PML-RARA regulated adaptor molecule 1)
- PROK2 (prokineticin 2)
- PRSS57 (serine protease 57)
- PTBP2 (polypyrimidine tract binding protein 2)
- PTEN (phosphatase and tensin homolog)
- RAB37 (RAB37, member RAS oncogene family)
- RC3H1 (ring finger and CCCH-type domains 1)
- RGS19 (regulator of G protein signaling 19)
- RNF125 (ring finger protein 125)
- RNF44 (ring finger protein 44)
- RPA4 (replication protein A4)
- RUNX1 (RUNX family transcription factor 1)
- S1PR4 (sphingosine-1-phosphate receptor 4)
- SCAI (suppressor of cancer cell invasion)
- SPIN2A (spindlin family member 2A)
- SPMIP3 (sperm microtubule inner protein 3)
- SPNS3 (SPNS lysolipid transporter 3, sphingosine-1-phosphate (putative))
- SREK1 (splicing regulatory glutamic acid and lysine rich protein 1)
- STK17B (serine/threonine kinase 17b)
- TAMM41 (TAM41 mitochondrial translocator assembly and maintenance homolog)
- TAS2R13 (taste 2 receptor member 13)
- TAS2R19 (taste 2 receptor member 19)
- TAS2R30 (taste 2 receptor member 30)
- TAS2R31 (taste 2 receptor member 31)
- TAS2R46 (taste 2 receptor member 46)
- TAS2R50 (taste 2 receptor member 50)
- TIAL1 (TIA1 cytotoxic granule associated RNA binding protein like 1)
- TMEM106A (transmembrane protein 106A)
- TMEM161B (transmembrane protein 161B)
- TMPPE (transmembrane protein with metallophosphoesterase domain)
- VPREB1 (V-set pre-B cell surrogate light chain 1)
- VPS13C (vacuolar protein sorting 13 homolog C)
- ZNF100 (zinc finger protein 100)
- ZNF460 (zinc finger protein 460)
- ZNF493 (zinc finger protein 493)
- ZNF66 (zinc finger protein 66)
- ZNF70 (zinc finger protein 70)
- ZNF708 (zinc finger protein 708)
- ZNF746 (zinc finger protein 746)
- ZNF852 (zinc finger protein 852)
- ZNRF1 (zinc and ring finger 1)
